Organism: Homo sapiens
Source: Enrichr library Enrichr Users Contributed Lists 2020
Set type: gene lists contributed by users
Resource: https://maayanlab.cloud/Enrichr

Genes (208):
A1BG, ABCB9, ACTA1, ADAMTS13, ADIPOQ, AFM, ANG, APCS, APOA5, APOC3, APOC4, APOF, APOH, APOL1, APOL2, APOM, ATP1A1, ATRN, AZGP1, B2M, BCHE, C1QB, C1QC, C1S, C3,
C6, C7, C8A, C8B, C8G, CCDC110, CD14, CELSR2, CFH, CFHR1, CFHR2, CFP, CLEC3B, COLEC11, CP, CPB2, CPN1, CPN2, CRP, DEFA5, DSG1, DSP, ECM1, EFEMP1, F11,
F12, F5, F8, F9, FBLN1, FBLN5, FCN1, FCN2, FETUB, FGG, FGL1, FLG2, FN1, GC, GPLD1, GPX3, HABP2, HBA1, HBA2, HRG, HRNR, HSPG2, IGFALS, IGHA1, IGHA2,
IGHV1-18, IGHV1-2, IGHV1-24, IGHV1-3, IGHV1-38-4, IGHV1-45, IGHV1-46, IGHV1-58, IGHV1-69, IGHV1-69-2, IGHV1-69D, IGHV1-8, IGHV1OR15-1, IGHV1OR15-9, IGHV1OR21-1, IGHV2-26, IGHV3-11, IGHV3-13, IGHV3-15, IGHV3-16, IGHV3-20, IGHV3-21, IGHV3-23, IGHV3-30, IGHV3-30-3,
IGHV3-30-5, IGHV3-33, IGHV3-35, IGHV3-43, IGHV3-48, IGHV3-53, IGHV3-64, IGHV3-64D, IGHV3-66, IGHV3-72, IGHV3-73, IGHV3-74, IGHV3-9, IGHV3OR16-10, IGHV3OR16-17, IGHV3OR16-8, IGHV6-1, IGKC, IGKV1-12, IGKV1-27, IGKV1-33, IGKV1-8, IGKV1D-33, IGKV1D-43, IGKV1D-8,
IGKV1OR2-108, IGKV2-24, IGKV2-29, IGKV2-30, IGKV2-40, IGKV2D-24, IGKV2D-26, IGKV2D-28, IGKV2D-29, IGKV2D-30, IGKV3-11, IGKV3-15, IGKV3-20, IGKV3-7, IGKV3D-11, IGKV3D-15, IGKV3D-20, IGKV3D-7, IGKV3OR2-268, IGKV6D-41, IGLC2, IGLC3, IGLC6, IGLL1, IGLL5,
IGLV4-3, IGLV4-60, IGLV4-69, ITIH1, ITIH3, ITIH4, JCHAIN, JUP, KLKB1, KNG1, KPRP, KRT13, KRT14, KRT16, KRT17, KRT5, KRT6A, KRT6B, KRT6C, KRT71, KRT77, KRT78, KRT86, LBP, LRG1,
LUM, LYZ, MASP2, OIT3, ORM1, ORM2, PGLYRP2, PIGR, PON1, PROC, RAD54L, RELN, SAA1, SAA2, SAA4, SERPINA10, SERPINA6, SERPINA7, SERPINC1, SERPIND1, SERPINF1, SERPINF2, SPP2, SPTLC2, SVEP1,
TGFBI, TGM3, TMEM198, TOR3A, UBB, VTN, WASHC2A, WASHC2C

Set: allSilvsdia-diacommononly
